Organism: Arabidopsis thaliana
Source: AGRIS AtRegNet (part 1 of 4)

DAP-seq targets, PMID 27203113 (10857):
AT4G31020, AT5G35280, DGAT3, KDTA, AT1G61770, AIG1, AT1G26240, TSD2, DAZ2, AT1G50970, AT4G33390, ERF12, AT1G33170, AT3G46080, AT1G11145, HB21, AT2G30600, IDD2, AT3G55050, AT2G43470, NAP, ASL9, AT4G14090, AT1G49032, AT1G68630,
MPK1, AT4G10390, AT2G45520, GGP3, AT5G12420, CPK29, AT4G19740, AT5G26330, CARAB-AK-LYS, AT2G33680, VAP27-1, PKS2, AT1G33010, AT1G58070, AT2G10253, RHA3A, BBX12, AT3G08762, AT3G55080, AT3G45070, AT5G43066, AT5G54950, PUM19, FLA18, TRM28,
BAM3, EDA34, AT5G28010, BGAL1, AT2G16310, AT1G16860, AT3G57250, XND1, CYP71B5, AT1G71700, ATG6, AT5G54930, SYP31, EMB2785, HAC12, Tudor2, AT4G26580, AT3G25570, AT5G59100, AGG3, AT1G36670, SAY1, AT1G30790, AT3G58420, AT5G21030,
QRT3, AT4G32080, AT3G15590, IAR3, AT4G03115, RHF2A, AT3G18535, AT1G31520, AT5G40590, SDG40, AT1G29740, AT4G03420, AT1G28620, AT2G19410, SKIP3, AT3G08030, AT5G62570, AT4G32785, PG2, ROPGEF5, AT5G42957, AT4G09070, AT1G49990, M17, AT1G01320,
PTR5, AT3G05540, AT1G15385, AT3G10820, AT3G59870, AT3G10990, AT2G12646, AT3G62040, AT2G44410, GSTU5, AT3G48940, AT3G03170, CSLG3, AT4G02740, AT2G05690, U3D, DGK6, NIH, IAA7, AT1G05020, BGLU29, OPT6, EXPA9, REV1, AT2G09990,
AT5G37860, UBP17, AT2G06760, AT3G14205, AT2G26135, AT3G29255, AT5G37170, CYP705A8, ICK5, AT4G05370, AT1G66930, UMAMIT17, AT5G18850, AT2G33435, AT5G13230, CRK27, BBX10, AT5G58660, AT1G06340, AT5G44416, AT5G05840, AT4G13455, AT3G51690, EIF3E, THI1,
AT5G60070, AT2G34123, AT3G52980, MC6, AT5G67090, AT3G42181, AT1G27060, AT2G03915, SPT, AT4G18090, AT5G02180, TRM20, TMO6, AT1G31500, AT3G01300, AT3G06640, AT5G32875, AT3G57958, AT4G30180, ELC-Like, AT3G51220, AT5G60030, AT3G30841, SUS1, MYB116,
AT2G34655, GSO2, LOV1, AT2G27710, AT3G60318, SERPIN1, MEE27, WRKY8, PAP13, AT2G42560, AT5G28935, AT4G14650, AT4G12990, AT4G26130, AT5G47360, AT5G42053, AT3G06750, AT2G41890, AT2G04620, AT4G22320, AT5G65205, HEN2, EER4, AT1G73875, AT5G64880,
AT2G43590, AT3G25225, AT4G16155, AT1G73340, IWS2, AHL18, ACS9, ABCG28, AT4G38950, AT1G27850, CBL3, AT2G33320, AT1G23510, AT2G18690, AT2G20010, AT4G40020, ARPC1B, AT3G28223, BAM1, SARK, AT2G47200, CYP96A4, ASP4, MAPKKK15, AT1G06030,
BBC1, DBR1, AT1G29520, BCAT3, AT1G32920, AT5G55840, AT3G25720, HA2, AT1G05920, AT2G40085, RLP6, AT1G60990, MIR164c, AT3G18020, AT3G24450, LSH4, AT2G14060, AT2G04590, AT4G32440, AT1G52590, EMB1290, AT4G26980, AT4G30410, AT2G48030, AT1G76870,
MYB67, AT4G35589, AT3G24465, AT3G27965, CPK25, MAP2B, AT1G64255, AT1G17160, FASS, AT1G56040, AT5G12300, AT1G77570, RTFL9, AT3G61950, AT1G47389, AT4G07031, AT3G57790, AT5G51530, AT4G34450, AT2G13080, LBD7, AT4G39110, AtkdsA1, AT4G20080, AT1G10740,
AT1G29090, ATN, RAD51B, AT5G63620, CYP96A5, AT2G06840, FH3, TADA, AT1G66360, PUB22, AT4G37860, AT5G50175, PnsB1, AT1G66710, SINAT2, AT5G44562, ABCE3, BON2, HB-7, AT5G42690, AT5G55350, DRH1, AT3G60328, AT3G50590, AT2G32870,
AT2G04047, SK42, RWA4, AT1G26320, AT1G11330, AT5G43535, AT3G30580, AT1G22030, AT5G03550, TTL4, AT5G43120, AT3G31367, AT1G62305, NET2C, AT3G43890, CYP71B8, AT3G06280, AT5G35932, AT4G11690, AT1G66250, AT5G01225, AT3G46860, ZIP7, AT4G09360, AT3G57540,
PAP25, SGB1, ZPR4, MYB26, MEE62, AT1G48745, GGP1, AT4G18422, AT1G29000, AT2G16360, FAD3, AT5G14360, GATL5, RTFL18, AT1G57650, AT3G18180, AT4G04360, AT4G33820, AT1G18410, AT3G01311, FBH4, AT1G78940, AT1G50590, ACR6, CYP94C1,
AT4G13440, AT5G43920, AGP2, AT1G13145, AT5G16060, HDA2, AT3G60110, AT5G51420, AT4G39290, AT5G44568, MES11, AT4G12334, ABO3, AT2G16660, AT1G04490, NDB3, PHOS32, AT2G04790, EIF4E, UCC3, AT3G46340, AT5G55070, AT4G21920, AT4G22960, AT1G71015,
AT1G35360, AT4G13505, AT3G23870, AT5G26250, CRF6, UGD2, AT5G56260, ASHR2, PP2C5, IGMT2, AT4G08053, AT1G62835, AT3G52302, GLR2.8, AT2G38250, AT2G38950, SRS5, AT4G20325, AT4G01023, AT5G35780, AT1G70960, 4CL3, AT3G30715, SCL3, AT5G09830,
SLP3, TPPH, LAC11, AT5G16567, AT1G57720, TIR1, AT2G44010, ASY3, AT3G30214, AT5G03980, AT4G14900, AT4G23510, AT5G20858, AT4G15970, ELM1, AT2G06500, AT2G20625, AT1G33470, MIR823, AT4G10201, AT3G03500, AT3G19240, AT3G25725, DRM3, AT1G29715,
MIR863, AT2G44500, GDPD3, RGF2, AT1G13840, AT5G33285, WAKL5, AT1G05615, FC2, AT2G22270, AT1G77145, CYCT1;4, AT2G25310, SIB1, AT3G29577, AT1G67700, AT4G33420, AT5G39095, AT1G64020, GT2, AT5G46105, MYB62, AT5G43400, RLM3, PUM12,
AT1G30050, MIR172a, ABCB27, AT1G34570, AT1G72900, DL1D, UGP2, HCS2, AT1G28660, AT5G11470, NCED4, LHCB3, bZIP, AT5G11140, SVL5, AT1G34750, AT2G41640, AT1G50120, MYB10, AT2G24130, AT3G26340, AT3G58250, AT1G56500, AT1G42120, AT3G42250,
AT5G66940, MDP40, ACD2, FAR8, BXL2, GPAT1, CDS4, CYP86C2, AT4G08790, LAC1, TCX2, bZIP75, AT4G13840, AT3G20270, AT2G41705, AT2G03565, AT4G18180, AT1G08230, AT3G44940, CPK17, AT1G04670, AT2G21780, AT1G01490, AT1G59722, ABCB9,
AT2G32785, AT5G25930, AT4G06496, ORP2B, AT1G01180, AT3G16670, AT2G37660, PTEN1, AT1G20550, AT1G76705, AT1G17630, AT1G28570, ATCOAE, AT5G23130, AT2G05730, MSR2, AT1G23330, AT2G15012, AT1G49900, AT5G41330, AT1G59920, AT3G11380, AT1G73580, arpc2b, RFC1,
ACR3, KRP6, AT2G41170, DMS11, BASS2, CRY2, AT1G13470, GulLO7, AT3G46540, LDL2, AT4G12825, PORB, AT2G39360, IPS1, AT1G68930, HSL1, AP19, RWP1, EMB1030, HSFA6A, AT5G26622, AT2G13116, ACS11, AT3G59440, AT3G43850,
AT1G77840, AT3G25960, AT4G37553, TPS03, AT3G60490, CYP86B1, AT1G14310, AT4G21580, AT5G19880, HA8, APP1, AT5G11000, AT5G22850, AT1G67660, LARP6a, DAR2, AT4G10140, AT1G72530, AT1G31720, AT4G07932, CP1, AT5G59000, AT3G27330, AT1G61667, AT5G18490,
AT5G02450, CAB2, AT1G03515, AT1G57590, AT2G32179, ABCB12, AT3G47040, AT4G09100, AT5G39390, AT3G44450, AT1G55240, UNE2, IDD5, XYL4, BMY2, AT2G45220, AT4G29700, cdc2cAt, SAG29, AT4G34950, GSTU20, AT4G09452, AT1G69252, CYP76C1, AT5G06790,
AT4G21450, EMB2816, IDL3, AT4G22050, AT4G30350, AT2G42480, AT1G10400, AT2G42750, AT5G64490, AT2G03505, AT5G59330, MAP70-2, GSTU25, AT3G42570, AT3G51130, AT4G28690, AT2G38570, GolS5, AT4G39420, AT4G08262, AT5G17130, AT4G23470, AT4G02010, AT4G07770, APG5,
AT1G56710, AT3G54150, AT2G11623, AT5G64010, AT3G42794, SNRK2.3, SAUR23, AT2G44580, ChiC, AT5G27020, AT2G47310, AT2G47500, CRK32, HTA2, AT1G19835, AT1G77530, AT2G23850, ATXR6, AT3G26040, TBL25, KNAT7, CAF1a, HMG, HIP1, AT1G32928,
AT1G48250, AT3G05770, AT3G59710, AT5G26760, AT3G17580, AT4G04170, AT3G28040, MYB98, AT1G52695, AT5G53710, P4H13, AT3G63003, AT3G55840, AT5G47160, AT3G05340, THH1, DL1C, AT1G59453, AT1G80620, AT4G19770, HWS, PIL5, AT5G27310, AT4G31930, FLS5,
AT5G52450, CSLC12, AT5G43830, CYP71B38, SQS2, AT1G58150, UPS4, AT2G44430, ATH9, LUH, GGH3, AT4G36560, LCR58, AT2G04190, AT2G16668, AT3G33130, APR2, AT1G43580, UGT71B5, AT5G05657, UMAMIT14, ECS1, AT5G51250, AT2G17880, OFP18,
AT1G62301, AT3G42820, AT1G50190, CAD6, AT3G28540, AT2G48080, AT1G36105, BR6OX2, AT1G29660, AT2G05050, AT2G38010, MIPS2, AT3G19480, NF-YA6, AT3G20510, AT1G67130, AT3G04350, LCR82, AT1G28590, AT4G23740, AT1G10650, Prx37, HSP90.1, HSFA3, AT4G28780,
AT4G34930, AT1G13990, AT5G50120, AT3G22415, GATL3, AT1G79390, AT1G16905, AT1G36406, STP12, AT1G75400, AT1G36070, IAA30, ARPC1A, AT3G27540, CBL10, AT1G08760, AGP3, GBF1, RPN8A, AT4G01455, AT1G75290, AT3G15604, AT2G21500, EDD1, AT1G75590,
AT3G30230, AT3G28310, AT5G59490, MEE45, FRB1, AT4G26460, AT1G77095, AT5G38565, AT1G68710, ACT11, AT5G27238, AT5G49301, AT2G43160, AT5G60010, SGR9, AT2G24230, ABCC13, ATCHX1, AT5G41060, AT1G66920, AT1G57777, PAP5, AT5G46000, AT1G54890, AT2G17477,
AT2G05110, IDH-VI, AT3G13228, AT1G69550, AT1G74240, AT3G03773, MIR390a, AT1G60080, AT3G18230, AT4G34790, MAF3, AT3G32040, ADAP, ALPHA DOX2, AT3G10320, AT2G33690, AT5G24870, AT4G05494, PI4K GAMMA 7, TBL4, FAD7, HA9, AT5G28550, AT3G55810, MAA3,
AT1G32160, SOT16, LPA19, AT4G30400, MYB6, AT1G65920, AT5G38396, MES9, AT5G50780, AT4G01000, DRT101, AT4G40050, AT1G18191, AT2G02148, AT4G08570, cPT4, AT1G58561, UPL4, NHX6, AT1G74470, SWEET10, AT4G17990, GRP5, WRKY21, AT2G12905,
AT5G45990, AT2G28680, AT5G64855, NAC076, AT1G62680, SUC9, EC1.3, BGLU9, AT3G47410, AT1G62870, NET1B, LAC16, BCDH BETA1, GGT2, AT2G17490, UGE1, AT5G07600, AT2G37890, AT1G47770, SRC2, AT1G71140, RR17, AT1G07990, AT1G31130, AT3G60580,
AUF1, AT1G49800, AT2G16905, AT5G38240, AT5G20700, AT3G24929, AT4G07510, CESA9, AT1G26690, AT5G16730, AT4G11410, AT3G61898, AT2G28660, UMAMIT22, AGL21, ANNAT3, BG5, AT1G48610, TAFII59, SIG4, AT4G14780, AT5G52780, AT3G28770, AT2G42470, AT1G55205,
AT1G07702, AT2G28990, AT3G46650, CYP702A3, AT5G55410, AT2G15815, AT4G24710, AT1G76620, ERD14, AT5G07650, AT3G60760, AT5G26630, PDF2, AT5G63690, SHM2, NTMC2T6.2, AT5G30852, RBL2, AT1G79080, IRX14, AT1G61330, AT4G07945, OPT3, HMGS, rps15ae,
AT5G57790, AT5G17760, CPK33, AT1G23205, AT4G12200, AT5G48385, OFP9, EBP, PHT1;9, AT3G27030, AT1G44160, AT2G34670, AT2G32020, AT1G20740, AT2G11640, LPP3, GASA2, AT3G45460, AT1G33813, AT1G63295, CAK4, AT1G48810, AT4G38552, AT2G10820, AT1G80580,
AT4G15860, RLP9, CHIA, VCR, AT5G09850, AT2G24330, AT5G22400, AT2G07530, AT5G11990, AT5G27850, ROPGEF13, EC1.2, AT2G04220, AT3G59270, SCRL9, AT4G10490, PDH-E1 BETA, DJ1A, AT2G40390, AT3G28820, CYP714A2, MTM1, AT5G56240, AT5G16410, IPT7,
AT2G31580, AT1G32680, p24delta5, AT1G13755, COPT3, AT3G02120, AT5G28637, LUP1, AT2G17710, TPR9, AT1G28580, SPS3F, AT3G28560, NRPA2, CYP705A9, HCF173, AT4G13572, ATMAP65-6, AT3G49055, AT3G16660, AT2G13510, PROT1, MYB40, AT2G18900, AT1G67310,
AT1G55050, AT1G52415, AT5G67411, SUT2, AT2G41745, MYB68, NTL8, AT5G27510, AT1G14040, PFD3, AT3G07620, VEP1, AT5G27950, AT2G13580, AT1G61830, AT4G08038, AT2G01720, AT4G24070, PUM13, AT2G34530, AT4G33800, AT1G50954, AT5G03750, AT2G11190, AT1G23590,
AT3G54804, AT1G57810, ISA1, AT4G12100, THO5, NIK1, AT1G53250, MGL, TPS2, GTE7, AT4G17780, AT2G34820, AT1G49520, AT2G19650, FAH1, CYS2, BBX9, AT2G07020, AT4G01735, ERH3, AT4G33985, TRM33, AT2G30220, AT2G20110, AT2G04035,
AT2G03110, BPS3, AT5G35950, AT1G51620, FER3, AT1G55660, AT3G33070, AT2G16230, LCR31, AT4G08750, AT1G42700, CML43, GLP7, AGL30, NIMIN1, CRK30, AT1G65230, PPCK1, AT5G38400, PGL5, AT3G60060, AT5G45690, AT3G22350, CYP86A4, MIR396b,
MOT1, PHR2, AT3G07930, TRM21, UGE3, AT5G04670, AT3G42280, IMPA-2, AT3G45810, AT5G53500, AT2G39850, AT5G28545, NIK3, AT3G52230, ANAC087, CYP711A1, ARF1, AT1G32470, PIP5K1, VPS26B, AT2G11530, AT1G30940, TRM30, AT5G32925, RALFL5,
AT3G09010, AT2G38905, AT5G36190, AT4G16610, AT5G66816, MLO3, AT5G51560, TBL20, AT3G58450, PRE1, AT5G24010, AT2G43390, AT3G44700, ASY2, AT3G51540, AT5G01390, TIP1;3, CalS7, AT2G43890, AT2G14850, AT2G14510, AT1G77010, KLCR1, HXK3, AT3G54440,
AT1G63870, AT5G23413, RBL, DELTA-OAT, AT4G27720, SHA1, AT2G34330, GPX4, AT2G47780, AGP16, AT2G17910, FTSZ2-1, ROXY2, MAP70-5, AT3G03510, AT1G60200, AT3G20980, AT1G21090, AMT1;4, KCR2, AT1G06450, PLA2-GAMMA, AT5G23750, AT4G37190, AT3G28510,
XTH24, AT5G65660, AT3G20220, AT1G22060, MBR1, GA20OX2, AT3G62570, AT4G04410, AT5G25850, AT4G08230, CPI1, TGG2, AT1G60320, AT2G38590, AT3G30875, CRH1, KT1, AT2G31370, AT5G23027, AT1G42400, UKL5, AT4G30010, MCM5, AT5G61360, LpxD2,
PBB1, FATB, AT1G80320, AT2G37520, RHS6, AT1G01660, AT2G28690, DAA1, AT1G79470, AAE12, SMB, HB-1, AT4G11393, AT5G59190, AT5G57700, PCL1, NRT1:2, SKIP1, AT5G65340, AT3G48195, AT1G14780, AT2G04810, CAC2, HSD2, ATSYP24,
APY1, RCD1, CKA1, UMAMIT12, LAX2, AT1G44414, AT5G12010, AT5G05020, AT3G53490, AT2G27140, MIR847, AT2G43240, AT3G53590, AT2G44255, TDX, AT4G22990, GRXS17, CYP88A3, PFK1, PRPL35, AT1G21140, AT3G45830, STP4, AT2G35360, AT5G63930,
MSL3, AT5G34857, PPK1, CHX2, YSL3, AT4G16095, AT5G23110, AT4G19865, AT4G01760, AT1G20970, DUF7, AT1G49580, AT2G39920, AT3G18840, AT1G03010, AT5G62730, PKT4, AT3G04715, AT2G22600, AT4G08160, AT1G47625, AT4G21705, HB-12, AT3G58290, AT4G09860,
CYP71B23, AT5G46200, AT1G67238, AT4G11300, AT2G19880, AT1G74910, AT3G08570, RHS18, AT1G80470, AT1G63855, AT3G23270, AT1G07747, AT3G57400, AT4G18810, sks11, GATA2, AT2G39855, OPT7, AT5G49120, AT5G38640, AT5G48020, SERAT1;1, AT2G36440, HTB9, PEX11D,
MKK5, VIM1, FUC95A, TRFL2, AT5G09800, AT5G56390, AT4G16970, WVD2, AT3G43726, AT4G31790, AT5G10760, AT3G44960, AT5G66820, BGLU10, chx28, ABCB19, AT3G25460, AT2G36980, AT3G54520, AT5G02870, AT1G76780, PBB2, AT4G10780, AT1G13130, AT2G20560,
AT5G45280, MYB120, AT4G06617, AT1G29630, AGP14, AT1G56520, AT3G49832, RLP11, NF-YC7, CYP71B36, TRIP-1, HCF244, MSH7, AT3G44510, AT2G35470, AT5G03858, AT1G56612, AT5G39861, ABO1, AT1G65585, AT5G09995, P4H2, AT5G20310, AT2G13274, AT1G63060,
LTL1, RABG3B, HKT1, AT5G07322, AT2G38150, AT5G63130, MAP65-5, AT4G15670, SPS1F, ATDUF1, IQD12, PMEPCRF, AT3G60180, AT4G08190, PI4K GAMMA 1, AT5G41780, AT2G24470, AT5G06270, AT3G20360, AT2G32500, AT2G21830, AT4G05260, AT2G19220, AT5G51440, AT2G25730,
AT1G13360, AT1G35115, AT3G17675, TBL41, TOPP6, GUS2, GOA, NAP1;4, AT3G43670, AT4G18330, LAC7, AT4G18335, AT4G36390, AT2G45910, HIPL2, AT1G15670, CPK1, NUDX25, NAC041, AT1G52780, AT3G07750, AT5G39863, BAG2, AT2G10430, AT1G13490,
AT3G49800, Cand6, AT5G47380, AT2G05441, AT2G16690, AT3G45525, NRT1.7, KUP6, AT1G23149, AT4G16447, AT2G17110, RLP20, AT1G63190, AT4G10596, AT5G01380, AO1, 4CL2, AT1G34220, RBP-DR1, ADR1-L2, AT5G13917, AT4G33540, MYB78, AT4G24860, CW14,
AT1G50210, HAT14, AT3G01790, PUP19, NCED2, AT1G14120, AT3G03270, LHT7, AT4G33070, AT5G54210, TCP4, AT4G08330, AT1G74220, AT1G09245, AT3G42220, AT4G25390, AT3G29800, MEMB11, AT5G65990, AT1G33440, AT3G49930, AT5G45470, PP2-B2, AT2G18110, GLP10,
AT5G18150, AT5G14560, AT2G43120, AT1G70550, ST4C, AT2G24110, CYP94D1, AT1G33220, TET5, AT2G16505, AT5G18755, SIP1, AT3G63320, AT5G49760, NDB2, EXO70H3, PSAH-1, AZI1, AT1G66440, AT3G44780, TMN6, AT4G20030, PIRL2, CLL1, CRK7,
AT5G44910, AT4G23530, AT2G05410, AT1G70820, AT2G26500, AT1G21060, AT2G34240, AT1G17940, AT2G20724, HBI1, WRKY53, AT3G11580, AT5G58750, AT5G04780, WAK3, AT3G03240, RLP5, FH4, AT1G44760, DIR6, AT3G26050, ABP1, AT1G19200, AT5G57290, AT5G53410,
SIS3, NSL1, AT5G27530, AT1G50450, AT3G62070, ARO1, eIF6B, SUC5, AT4G12760, AT3G49150, AT3G01319, TCP14, AGL44, AT3G60410, EME1B, AT2G39725, AT3G05980, AT2G43960, AT1G24530, PRA1.A3, AT5G24370, CLPS5, PP2-A1, AT3G22920, AT3G58060,
VHA-A2, TTG2, AT3G45252, UNE1, HS1, AT5G51680, AT5G42930, AT1G77765, MTR4, AT1G72410, AT1G33785, IQD30, EXO70E1, AT4G19633, AT1G80120, AGL86, AT5G39785, AT1G33340, SVR7, AT5G35736, AT3G48790, SOS3, AT2G12890, XSP1, AT1G04380,
AT3G08670, AT5G17073, AT3G21340, AT1G80170, AT1G33380, AT4G28330, MNS2, AT1G43835, AGK2, AT4G27190, AT5G28776, PS1, EMS1, AT2G15500, AT2G24510, DL1E, GA2OX8, MYB7, AT1G50330, AP1, AT4G10190, AT4G22592, CDKE;1, AT5G41690, AT1G12930,
AT1G23250, SSL2, TOC75-I, AT5G38540, KCS13, UMAMIT29, RBK1, UGT71B8, AT4G24290, TOPP9, AT1G48360, ACC1, AT1G31550, AT1G10890, SRF4, AT3G30630, ATG18D, PAP18, AT1G19115, RS41, PUB43, YKT61, AT1G67190, SEOa, STP2,
EXO70B2, AT5G28996, HLECRK, AT3G33058, RIC3, AT3G23160, AT3G01325, CBL7, AT1G30150, AT3G59500, CASP2, AT5G45170, AT3G47540, AT3G50835, EXO70A2, AT1G44094, AT5G14440, AGL24, SDE3, TT16, STO, AT1G52680, RR2, PDK, AT3G24200,
BLH8, SRP2, FAF1, AT2G32645, AT1G29870, AT5G21950, AT2G18910, XTH20, AT3G23245, ILR1, AT1G33925, GEA6, UGT72E2, AT4G27050, DPE1, DUO3, AT1G03620, CSLB03, PMAT1, AT5G14850, AT2G44370, AT1G36420, AT3G53330, MKK8, AT4G13100,
AT1G77580, AT5G02520, AT5G56460, RIP4, SUP, AT1G24580, GDU3, AT4G15061, AT5G48605, AT3G06470, AT1G33700, EIF3A, AT5G38000, AT4G10520, AT3G10815, RRP41, AT2G10589, AT1G34904, PRA1.G2, DES-1-LIKE, OTP81, AT1G25570, PER64, AT4G06702, AT1G48830,
AT3G15110, AT3G05327, AT5G37430, CYTC-1, PARG2, CIL, TAF14, AT5G38270, AT1G63105, TY1, AT1G60240, AT5G46640, AT1G28080, JAC1, CRK5, MPK5, HUA2, AT1G77730, TOPP8, D2HGDH, AGP13, AT5G61620, MYB13, AT3G19680, AT3G13980,
AT2G43930, AT1G11210, LigB, AT2G32550, STP6, ENGase85A, AT2G11891, EXO70H1, AT5G59240, AT1G47705, AT3G58877, AT2G18490, AT1G31850, AT1G33030, AT5G25040, IAA9, HOL1, UCP2, AT1G61660, AT2G15840, AT2G14247, AT2G03460, AT2G47820, AT1G23130, AT1G49250,
AT3G53550, RS40, NHL1, AT1G04200, APX3, ABCG17, AT1G69790, AT5G51890, AT1G16950, AT5G15008, AUX1, AT2G14710, CNGC8, AT1G61600, AT4G30872, HB2, AT3G15450, AT4G37295, AT5G38810, AT1G74458, HP6, AT3G19940, AT5G51812, RTM3, AT4G34960,
CID3, RR16, CHX6B, AT2G23450, AT1G79950, AT5G11940, AT5G42960, AT3G17540, AT4G19510, AT1G36300, AT2G37030, CYP71B22, CPSF30, AT2G03810, AT2G33280, AT5G22430, AT5G67245, AT5G01420, AT1G65130, SCPL45, AGO1, AT5G54375, AT1G53705, RUG3, AT3G49810,
RPD1, AT4G13860, AT5G13070, AT1G30080, AT1G02570, AT4G03364, GolS4, TPPD, AT4G13820, AT3G11320, AT5G03810, PNP-A, IGMT4, AT1G28685, AT1G78640, AT4G14480, BZIP25, NAC070, NUFIP, DEG6, TCP16, AT3G12955, AAP1, AT1G06890, STP11,
AT1G55760, AT5G56544, AT2G32430, JAZ5, RLP12, LPAT3, KT2/3, AT2G17010, GATA5, PIN1, AT4G15820, AT3G44090, AT5G44060, AT3G45900, AT2G33370, AT4G17713, AT1G02700, AT5G04970, VIP2, CKL6, AT1G68110, PYD4, AT3G44610, ML1, AT1G28040,
AT5G67640, LAC17, AT2G29810, AT2G26690, ATGLR1.2, AT5G03450, AT3G50620, AT5G17830, PIRL6, AT2G45730, AT3G44950, SHR, AT5G24430, AT3G47330, GER1, AT5G37445, AT2G22150, AT5G14890, ACP4, AT5G11325, FLA6, AT2G25780, AT5G38490, MIR160c, AT2G35615,
AT5G38210, TET13, AT2G25460, AT1G27690, AT1G51790, AT2G14520, AT4G28650, AT1G67105, HDA18, AT1G67865, AT5G06330, NAC032, AT5G17380, AT5G15110, VHA-A, ELF3, AT1G79720, SHB1, AT2G35260, AT3G44810, AT3G50710, AT3G05936, MBD5, TBL45, IMS1,
CYCB3;1, AT5G05350, AT2G43261, FMO GS-OX4, CIPK13, AT5G03795, AT2G18890, AT2G25052, AT5G41300, PLIM2b, PEPKR2, MEE66, BHLH101, RUB3, AGT, AT3G05810, AT4G19980, AT5G27500, MIR166g, AT1G53610, AT3G21130, BAT1, NAKR1, AT3G56050, GRXC1,
LOG5, MYB17, AT1G30670, EMB2719, GAE6, ROC1, AGL17, AT3G04545, AT5G14602, AT4G39960, AT2G03630, WAKL6, AT1G18700, PKP-BETA1, AT5G41390, PSBO1, sks13, AT1G77930, HHP1, AT1G61575, RLK1, LCR69, CYCT1;1, PGLCT, AT1G48660,
AT2G17960, PSI-P, UFO, MCA2, AT4G21890, AT5G63040, PDLP1, KAN2, AT4G31660, AT3G45210, AT4G29780, AT3G24210, MUR4, OFP3, AT3G49160, RLP46, AT2G47010, MEMB12, YUC11, SYP131, AT5G53451, AGD13, TRM5, RPL18, ECT2,
OFP4, AT4G27595, TGA9, GIL1, bZIP19, CLC-A, IAA5, AT1G52325, AT1G69526, AT5G45430, AT1G41860, AT2G13706, NAC100, PUB17, SOUL-1, AT2G01710, SPL10, LBD25, IMPA-8, AT4G18870, WRKY3, AT1G80360, AT3G16415, RAP2.1, AT1G58235,
AT3G26235, GATA16, AT1G63310, KNAT1, MGDC, AT3G46420, AT3G26805, PFD5, AT5G05910, CML30, AT4G37705, AT5G63820, AT1G70750, AT3G03610, AT1G28650, TIFY8, PEX11C, AT1G67530, AT3G14240, AT5G53220, AT4G02465, PUCHI, AT1G46192, TRM3, AT1G03920,
AT2G17670, 5PTase12, AT1G56310, DPL1, AT3G46570, AT2G02061, FMA, HAT1, SARD1, AT5G17580, UBC16, AT5G14690, AT3G58230, AT5G53700, MAP1B, AT2G34120, OCT5, RPK1, AT1G14048, RR18, AT3G16680, AT2G28507, LON2, APD2, UMAMIT6,
AT5G54165, CRF1, NRPB1, SFC, CSY1, AT5G61680, AT4G08410, AT3G56790, EMB3129, AT1G29160, DUT1, AT3G42180, AO4, AT2G34270, AT3G27220, AT3G59110, AT5G14460, AT5G66390, WRKY59, AT5G23550, DIN9, TET2, AT5G19580, MIR860, AT5G44170,
AT1G26730, DBP1, AT1G51000, AT5G24880, MES17, AT2G25520, PMZ, PHT1;5, AT4G31980, AT5G04080, LOX6, AT2G25260, CRK41, AT3G27331, AT5G59050, AT3G60790, GLR2.3, ABCB13, AT1G21010, PSB28, FUT4, AT2G41360, AT4G09940, RABG3d, AT2G04675,
EMB2773, EDA40, AT4G06557, ECT11, AT5G16960, AT3G20155, AT1G73850, AT5G15510, AT1G60095, AT1G06135, AT3G27325, AT2G40350, AT3G04050, TRN1, AT5G37795, AT1G20875, AT2G24761, AT5G67200, AT4G24530, AT3G29830, AT2G27505, PUB25, AT2G17850, SUS4, PLDALPHA3,
DCAF1, FYPP1, AT1G69430, AT5G19850, AT3G58347, RIP5, AT1G22040, AT2G36240, AT1G42490, ARP2, BGLU16, AGO10, AT3G53630, AT1G62660, AT5G18790, MYB9, AIB, RUXF, AT4G00700, AT5G40680, AT3G09630, AT5G05025, CYP71B17, NAS4, AT3G41979,
AT1G49850, KT5, AT1G76110, AT3G07820, AT2G03260, AT5G44530, AT3G19430, AT1G19040, SIR, AT3G13500, AT1G68500, XTH10, GLIP3, AT1G60420, AT5G65030, AT5G52690, ABCI16, AT4G32510, AT1G07500, RKD4, DPB, AT5G09300, EIN2, AT5G50760, AT3G51700,
AT5G09820, AT1G08800, BGLU31, PFI, AT1G50040, MIR867, AT1G60520, iqd32, UTR1, AT1G21695, TSA1, AT5G53100, PNG1, AT5G51830, AT5G44360, ASML2, CPL2, AT2G20360, AT5G39870, AT3G43960, PP2-A5, CK1, AT1G42310, HOS3-1, AT5G27220,
AT4G36590, AT2G02910, PUP6, AT2G29970, EDF3, AT4G26380, CHX15, AT5G27902, AT1G26970, AT4G33850, HAM2, CLE44, AT3G46630, AT4G25670, SK6, AT3G21781, AT5G20760, AT1G66420, AT1G64540, AT4G19580, AT1G23070, AT5G48610, AT3G12840, GXM2, XCP2,
AT2G16300, AT5G11250, AT5G18950, RDUF1, PP2-A2, AT5G07160, AT2G05910, AT4G14149, EXL3, AT5G49950, AT1G34060, AT1G07050, AT5G27460, RSH4, AT3G43770, TSM1, LUP5, AT4G25800, CYP705A1, GAD4, AT2G39650, AT2G17785, AT2G46995, AT4G17080, AT3G22800,
AKINBETA1, AT5G49320, CM1, AT1G52210, AL3, AT2G29770, AT1G28281, AT5G28892, AT3G18900, MAN7, AT2G32050, AT5G46390, AT-IE, AT1G12730, MEF14, AT1G45180, AT1G68780, AT3G26265, AT1G09820, GT13, GATA9, AT4G15390, AT2G31862, LCR3, AT5G66650,
AT5G30584, AT3G13140, AT5G05282, AT4G24140, PIP1A, AT1G62090, AT1G44542, BON1, AT4G04460, AT5G23430, AT5G38035, CYP705A16, GAUT13, AT4G19720, AT3G52990, XBAT34, AT4G29905, AT2G21720, AT5G57340, ARK3, AT5G65400, LBD31, MIR173, AT4G05145, AT1G10865,
PAP9, AT3G16180, AT5G01140, AT1G19240, AT5G65590, AT4G04260, AT3G61755, AT4G08351, ALATS, AT5G35555, AT3G26880, BRH1, AT3G04990, AT4G20420, AT1G33970, AT3G42798, PDF1.3, AT1G24640, AT5G26740, AT3G20850, AT2G01372, AT3G45230, AT3G44264, AT3G51760, AT1G48900,
AT1G19410, FLA17, IQD5, SAMBA, ECH2, CKX3, KAK, AT1G17430, AT2G40820, ABCG29, AT2G31345, AT1G61420, REP, AT5G11880, AT3G58240, RIC4, AT3G28985, AT1G70630, REME1, AT1G24650, AT1G56090, AT3G17110, DTA2, AT1G48220, AT5G06970,
OZF2, AT1G64360, AT1G80950, AT4G15140, AT3G21680, ENDO5, AT5G58640, AT3G60380, AT5G51320, AT4G22250, AT5G25640, AT1G21220, AT1G03050, AT2G34186, AT1G11170, AT5G50290, TET3, AT1G49450, AT3G18860, AT2G17170, AT4G09316, AT1G28591, CYP71B24, AT5G14510, IDL1,
AT2G46494, TUB8, AT3G10240, ANN5, GSNAP, NAC053, UGT85A1, AtIPCS1, AT1G31093, CYP71A25, AT3G60990, AT1G26921, AT5G51360, AT4G34920, AT1G36936, emb2411, POK2, AT3G50800, VIP1, GLR2.9, AT4G31890, AT1G11960, AT5G65166, UBC29, AT3G56080,
RKL1, AT4G30825, AT4G36790, BKI1, AT3G22150, CLPB2, AT1G60330, AT5G24165, AT1G53163, AT1G69460, GALS2, PUM7, GBF6, AT5G05820, CLE22, AT3G25485, AT2G25500, AT5G25451, AT1G71300, ALY1, NIP4;1, AT5G58610, AT1G68735, CYP71B30P, AT4G29570,
CWINV2, AT3G25450, AT2G27330, MMP, AT1G53050, MYB64, AT5G42635, CRK12, AT3G46160, CYCA2;3, AT4G14190, AT2G23834, SNAP33, UBP6, AT4G22120, ARI5, AT2G22790, AT1G51410, VHA-E2, AT3G17520, BEE2, AT1G04500, AT3G27328, AT4G04255, AT1G23390,
TXR1, FQR1, AT2G30850, AT5G02170, AT3G63210, AT1G11410, AT3G52905, AT5G64230, AT4G03290, AT3G05746, AT3G17890, NAC028, AT1G36732, TUB2, AT1G30780, AT1G14200, NDA2, AT5G17725, AT1G68850, AT2G44670, MYB36, AT4G17810, AT1G12340, AT1G61795, AT1G58090,
AT1G43781, scpl29, BBX31, AMR1, AT4G02170, AT4G12731, GUT2, AT4G31170, AT5G29031, AT1G22100, AT5G19570, AT1G47317, AT1G24420, UGT74F1, LEC2, AT2G06080, AT3G59910, MUG1, AT5G46530, ERF8, G18E, ABCG21, AT4G35070, AT5G25470, AT5G48800,
AT4G05540, AT1G31319, TIM50, AT5G54630, OFP14, AT4G15040, AT4G04957, AT2G46810, XIE, AT4G34780, AT4G35240, AT5G44820, AT3G06090, AT2G34380, AT3G04997, GATA27, AT1G47530, AT3G49270, AT5G48900, KAC1, MSR1, HTA7, FAB1B, AT3G42766, MEE23,
AT2G45940, AT4G17720, AT5G38500, PIP3, CHLM, ACL, CAX1, AT1G65160, AT1G54640, UF3GT, AT1G18360, AT5G28050, RLP36, AT5G15480, RLP33, ATCHX13, CHX11, AT5G19170, AT3G28940, PAO1, AT2G27410, AT5G39532, PPa3, COP9, PLE,
AT3G13840, AT5G42730, AT4G34588, AT2G38920, AT5G15265, MIR156a, AT5G28870, AT3G50120, AT3G44235, AT4G27340, AT3G02125, WRKY48, AT3G05570, AT2G29660, AT1G77230, ATRPAC42, AT5G17980, RFC3, BGL2, AT1G11070, AT1G31450, NAC088, AT2G41150, SBE2.2, AT1G24256,
AT4G14390, AT3G02510, CIPK17, AT1G48870, FAR4, CAB1, AT2G24420, WOX12, AT5G20190, AT2G18340, AT2G30560, HAC5, AT5G60820, AT4G19360, GLY3, CW7, SYP23, ATG18B, AT3G62370, HVA22B, ICK3, RPS28, AT5G61890, TIFY7, AT4G03450,
MBD9, SQP2, AT5G13250, TOPII, RLP56, AT2G38100, CYP96A1, AT4G06710, AT1G64107, AT5G21100, AT3G23760, ASHH3, AT1G61440, AT1G32460, AT1G68200, AT3G54410, AT2G27310, emb1427, AT3G58440, AT5G25010, ARF12, AT1G78820, GLP5, AT3G09830, BEH3,
SNF7.1, GL3, TFL2, AT4G36640, HSFB2A, HSFB4, AT5G16280, GIP2, WRKY17, AT3G27680, AT5G38620, ACLB-2, SK16, AT4G03730, AT1G67900, AT3G13229, AT4G11630, HAT2, AT1G44080, AT5G54990, AT2G17740, GSTF12, NAC005, AT1G12460, ACS2,
PRK6, AT1G50390, HEMD, AT1G49975, HSF3, AT2G38580, AT2G06020, MYB23, AT3G20015, MIR171a, AT3G07540, AT2G27680, TBL22, BPC6, AT5G64870, CYP76C6, AT2G26210, AT3G26511, AT4G10320, AT5G49334, AT5G46510, RXF12, AT3G50610, IQD26, PP2-A7,
SDH2-3, AT4G25070, TPR4, AT1G78010, ACA10, COR27, AT5G13380, AT5G26670, AT2G18150, AT5G59110, AT2G07640, AT2G26882, AT5G54370, NIK2, AT3G05170, AT4G28460, AT5G64341, AT2G17920, PBP1, AT1G15772, AT2G21550, AT3G13000, AT2G06025, AT1G52220, AT2G04045,
UBC5, NTRC, AT2G44000, AT2G26120, AT4G34550, AT3G50250, TPPJ, AT1G53180, VHA-C3, ATE1, pPLAIIIbeta, AT5G05110, PHOT1, RanBPM, MRL7, AT5G15240, AGL50, AT3G06390, AT1G07330, MSH5, PGSIP7, CAD1, LYK2, eIF6A, AT1G43000,
AT4G28670, AT2G35900, sks12, ROP1, AT5G16250, AT3G29340, AT3G13610, AT1G26799, EBS3, ANX2, KEA3, AT2G19060, AT5G19860, AT5G17900, AT3G54240, AT3G05741, AT3G47080, AT1G02460, PME5, AT1G36510, IBR5, AT3G28400, AT4G01110, BZO1, ASD2,
AT4G34380, DRIP2, VAB2, TRANS11, AT5G33050, SWI1, AT3G56230, FRUCT5, AT5G24130, AT5G46560, AT3G05600, HCC1, AT4G22940, AT2G30300, AT5G21900, ABCB18, MYA1, AT4G11175, RLP24, AT3G29265, ERD2, AT3G29170, CLE10, AT4G22030, AT4G24015,
RUP1, AT1G58120, AT1G45545, AT4G33150, AT1G72220, AT1G66060, AT4G02733, LPR2, AT5G01660, AT4G26375, AT1G11380, AT1G27110, AT5G48060, AT1G04570, UBC30, AT2G38410, AT5G62360, AT5G27010, SPK1, AT5G61290, ASL1, AT4G05590, EXGT-A3, AT2G27730, MED21,
AGO7, AT5G50020, AT3G23090, AT4G38760, MSL9, AT2G22510, AT3G13690, AT4G16045, ACS4, NCED3, AT3G19002, AT2G05420, AT5G61350, AT4G39860, TAA1, AT4G08310, AT4G36580, AT4G04316, CBR, TRP1, AT3G44830, HB-8, CYP71B10, PAR1, AT3G09550

Transcription factor: NAC071 (AT4G17980)
